GO term: negative regulation of axonogenesis
Species: Macaca mulatta
Database: Gene Ontology annotations
Description: Any process that stops, prevents, or reduces the frequency, rate or extent of axonogenesis.
Identifier: GO:0050771
Synonyms: down regulation of axonogenesis; down-regulation of axonogenesis; downregulation of axonogenesis
Parent terms: is a negative regulation of neuron projection development; is a negative regulation of neurogenesis; is a regulation of axonogenesis
Regulates: negatively regulates axonogenesis
Child terms with annotated genes: negative regulation of axon extension (7); negative regulation of collateral sprouting (4)
Aspect: biological process
Evidence codes: IEA electronic annotation; ISS sequence or structural similarity

Genes annotated directly (3):
- EFNB3 (ephrin B3): involved in, IEA
- LRP4 (LDL receptor related protein 4): involved in, IEA; ISS
- THY1 (Thy-1 cell surface antigen): involved in, ISS

Further genes annotated to more specific terms (10):
- RTN4R (reticulon 4 receptor)
- DIP2B (disco interacting protein 2 homolog B)
- MAP2 (microtubule associated protein 2)
- ULK2 (unc-51 like autophagy activating kinase 2)
- EPHA7 (EPH receptor A7)
- MT3 (metallothionein 3)
- SEMA3G (semaphorin 3G)
- ULK1 (unc-51 like autophagy activating kinase 1)
- PTPRS (protein tyrosine phosphatase receptor type S)
- RTN4 (reticulon 4)
